cell aggregation
Candida albicans SC5314, Gene Ontology annotations

The clustering together and adhesion of initially separate cells to form an aggregate. Examples include the clustering of unicellular organisms or blood cells in suspension and the condensation of mesenchymal cells during cartilage formation.

Identifier: GO:0098743
Parent terms: is a cellular process
Child terms with annotated genes: aggregation of unicellular organisms (198)
Aspect: biological process
Evidence codes: IMP mutant phenotype

Genes annotated directly (1):
- CHT3 (Cht3p): acts upstream of or within, IMP PMID:40980016

Further genes annotated to more specific terms (198):
SNF5, QCR7, YAK1, CSH1, CAALFM_C207290WA, DSE1, CAALFM_C102850WA, PIKALPHA, NDT80, RAP1, CAALFM_C703830CA, NOT3, PDX1, TCA17, GIN4, MED3, YPK1, MDS3, FLO8, HGC1, EFG1, MEC1, GCN4, CAS5, SAP5,
RAS1, MP65, STE2, BCR1, WAR1, DAL81, WH11, PPP1, CLA4, XOG1, TYE7, HAP5, QDR1, GCA1, RBT5, IRE1, CLN3, SAP6, CTA26, ZCF39, NOT4, CRZ2, TRY6, CKB1, BGL2,
CAALFM_C301260CA, ADA2, WOR3, CAK1, CZF1, ALS7, PEP12, ZCF28, PMT2, TEC1, ADH5, MRV8, CAALFM_CR01410CA, AQY1, AHR1, GAL7, HWP1, UGA33, ALS9, CAALFM_C700490CA, SRB9, YWP1, ERG6, MOB2, ALS4,
ARG81, FGR27, CST5, TRY2, MRR2, KEM1, CKB2, SDD3, GCN2, ZCF8, NUP85, ROB1, ATG1, WOR1, ERG251, SPF1, IFD6, CAALFM_CR02460WA, EAP1, CPH1, MED20, RBF1, ZFU2, CUP5, CAALFM_C304730CA,
MNT1, CSA2, PMT1, BEM2, SOH1, HYR1, CYR1, ZCF31, PHR1, KIC1, ALS1, PAPALPHA, SUV3, ALS6, CBK1, RHR2, PMT4, DEF1, MKC1, PGA7, CBF1, PAP1, SAK1, CHK1, YVC1,
PPH21, ECM33, ZCF26, RIX7, MET4, IPT1, OCT1, IFU5, SUN41, FCR3, SSU81, PIKA, PBR1, ECE1, GUP1, OBPA, TRY3, BUD32, CSR1, ZCF15, VPS1, TRY4, SWE1, PGA26, NDH51,
DHH1, SNF1, ALS3, SUR7, CAALFM_C307460WA, OBPALPHA, HSP104, PGA1, VMA11, CAALFM_C306700CA, ATG13, SUC1, PDE2, QDR2, CCN1, FRK1, MFA1, CAALFM_C301800CA, HWP2, GCA2, MNT2, CAS4, VMA4, TRY5, TAF14,
ALS2, ADH1, LEU3, SMI1, FMP28, ACE2, HAP31, ALS5, PMP3, MFG1, CAALFM_C100160CA, MSS2, HAP2, SFP1, QDR3, ZNC1, BRG1, ATG9, PMT6, CAT2, PGA10, CSA1, TPK2
